# sarcoplasm

Organism: Sus scrofa
Source: Gene Ontology annotations
Aspect: cellular component
Evidence codes: IBA biological aspect of ancestor; IEA electronic annotation; ISS sequence or structural similarity

The cytoplasm of a muscle cell; includes the sarcoplasmic reticulum.

Genes annotated directly (4):
- JPH1 (junctophilin 1): located in, IEA
- MB (myoglobin): is active in, IBA | located in, ISS; IEA
- MEF2C (myocyte enhancer factor 2C): located in, IEA
- JPH3 (junctophilin 3): located in, IEA

Further genes annotated to more specific terms (48):
A0A287B5X4 A0A5G2R996 AKAP6 ANK1 ATP2A1 ATP2A2 ATP2A3 CACNA2D1 CALR CALU CAMK2A CAMK2B CAMK2D CAMK2G CASQ1 CASQ2 CMYA5 DMPK FKBP1A FKBP1B FSD2 H6PD HAX1 HSP90B1 ITPR1
ITPR2 ITPR3 JPH2 JPH4 JSRP1 KLHL41 MTMR12 PLN POMT1 RASD1 REEP5 RYR1 RYR2 RYR3 S100A1 SRL SYNE2 THBS1 THBS4 TMEM38A TMEM38B TRDN XDH

Identifier: GO:0016528
Parent terms: is a cytoplasm
Child terms with annotated genes: sarcoplasmic reticulum (46); junctional membrane complex (7)
